PD227442
Homo sapiens, Probes & Drugs

Targets (6):
- MEN1 (menin 1): biochemical pActivity 4.5
- NPC1 (NPC intracellular cholesterol transporter 1): biochemical pActivity 7.05
- KMT2A (lysine methyltransferase 2A): biochemical pActivity 4.5
- RORC (RAR related orphan receptor C): biochemical pActivity 5.6
- RAB9A (RAB9A, member RAS oncogene family): biochemical pActivity 7.0
- GAA (alpha glucosidase): biochemical pActivity 5.75
